# abnormal eye photoreceptor cell morphology

Organism: Xenopus tropicalis
Source: Xenbase phenotype annotations

Any unspecified morphological anomaly of the eye photoreceptor cell, such as, for example, abnormal shape or colour.

Genes whose perturbation gives this phenotype (1):
- mtnr1a (melatonin receptor 1A): CRISPR PMID:32792587

Identifier: XPO:0102232
Synonyms: abnormal morphology of eye photoreceptor cell
